# BIOCARTA_PGC1A_PATHWAY

Organism: Homo sapiens
Source: MSigDB C2, Enrichment Map gene sets

Genes (11):
CAMK4 PPP3CA CALM1 PPP3CC HDAC5 ESRRA SLC2A4 CAMK1G CAMK1 PPARGC1A PPARA
